# spore wall formation: abnormal

Organism: Saccharomyces cerevisiae S288C
Source: Saccharomyces Genome Database phenotype annotations

The biogenesis of specialized cell walls around developing ascospores.

Genes whose perturbation gives this phenotype (36):
- ADY3 (Ady3p): null, classical genetics, prospores fail sporadically to initiate spore wall synthesis PMID:11973299
- AMA1 (Ama1p): null, classical genetics, prospore membrane deposition occurs but mature spores are not formed PMID:11114178; null, classical genetics, early defect in spore wall formation; beta-glucan and chitosan layers are absent, glucosamine is abs PMID:15590821; null, classical genetics, 53% of prospores still open to ascal cytoplasm, versus 0% for wild-type PMID:24036347
- ARP2 (actin-related protein 2): conditional, classical genetics, elevated temperature (35°C), defective spore wall assembly; chitosan layer formation is defective and dityrosine layer is absent PMID:17118118
- CAK1 (cyclin-dependent protein kinase-activating kinase CAK1): overexpression, classical genetics, elevated temperature (34°C), >87% of wt spores display birefringence, characteristic of mature spore walls, is present in only 9% PMID:9135146
- CDA1 (chitin deacetylase CDA1): null, classical genetics, most chitin is deacetylated and dityrosine levels reduced to 75% that of wt spores; chitosan layer i PMID:10544249
- CDA2 (chitin deacetylase CDA2): null, classical genetics, 20% of chitin is deacetylated and dityrosine levels reduced to 50% that of wt spores; chitosan layer PMID:10544249
- CHS3 (chitin synthase CHS3): null, classical genetics, interspore bridges absent PMID:15470099; null, classical genetics, defect in construction of the spore wall layers; chitosan layer is absent, and both total and cellul PMID:15590821
- CRR1 (putative glycosylase): null, classical genetics, abnormal spore wall structure PMID:15470107
- DIT1 (Dit1p): unspecified, classical genetics, outermost layer of the spore wall is absent PMID:2249774; null, classical genetics, defect in construction of the spore wall layers; glucosamine level is reduced; completely lack dityr PMID:15590821; null, classical genetics, reduced dityrosine fluorescence PMID:23966878
- DIT2 (putative cytochrome P450): unspecified, classical genetics, outermost layer of the spore wall is absent PMID:2249774
- DTR1 (Dtr1p): null, classical genetics PMID:12455697
- FKS3 (putative 1,3-beta-D-glucan synthase): null, classical genetics, spore walls of unequal thickness; glucan delocalized between the inner and outer spore wall layers PMID:17158736
- GFA1 (glutamine--fructose-6-phosphate transaminase (isomerizing) GFA1): unspecified, classical genetics PMID:1104590
- GIP1 (protein phosphatase regulator GIP1): conditional, classical genetics, permissive temperature (22°C), spores are oval or football-shaped rather than round PMID:19465564
- GIS1 (histone demethylase GIS1): null, classical genetics, defect in construction of the spore wall layers; glucosamine level is reduced, and both total and ce PMID:15590821; null, classical genetics, reduced dityrosine fluorescence PMID:19779569
- GPI1 (phosphatidylinositol N-acetylglucosaminyltransferase): null, classical genetics, permissive temperature (25°C), dityrosine, a naturally fluorescing molecule that cross-links peptide chains in the outermost layer  PMID:8910381
- GPI2 (phosphatidylinositol N-acetylglucosaminyltransferase): conditional, classical genetics, permissive temperature (25°C), dityrosine, a naturally fluorescing molecule that cross-links peptide chains in the outermost layer  PMID:8910381
- GSC2 (1,3-beta-glucan synthase GSC2): null, classical genetics, defective inner 1,3-beta-glucan layer PMID:16116083; null, classical genetics, abnormal tubelike structures inside the spore wall; glucan restricted to innermost layers PMID:17158736
- HSV2 (phosphatidylinositol-3,5-bisphosphate binding protein HSV2): null, classical genetics, nitrogen starvation, reduction in the dityrosine layer based on increased calcofluor white staining relative to wild-type PMID:42135946; reduction of function, classical genetics, reduction in the dityrosine layer based on increased calcofluor white staining relative to wild-type PMID:42135946
- MCK1 (serine/threonine/tyrosine protein kinase MCK1): null, classical genetics, spore maturation defect, assayed by reduced dityrosine fluorescence PMID:10464190
- MRE11 (MRX complex nuclease subunit): null, classical genetics, Zymolyase PMID:17396017
- MUM3 (Mum3p): null, classical genetics, defect in construction of the spore wall layers; chitosan layer is reduced, glucosamine level is sev PMID:15590821
- OSW1 (Osw1p): null, classical genetics, defect in construction of the spore wall layers; chitosan layer is reduced, glucosamine level is red PMID:15590821; null, classical genetics, reduced dityrosine fluorescence PMID:19779569
- OSW2 (Osw2p): null, classical genetics, minor defect in spore wall layers; slight increase in spore wall glucosamine levels, and a slight re PMID:15590821
- RRT12 (Rrt12p): null, classical genetics, reduced dityrosine fluorescence PMID:19779569
- SEC2 (guanine nucleotide exchange factor SEC2): repressible, classical genetics, Spore walls thin or absent; conditional mutant (CLB2pr-SEC2) in which upstream promoter region of SE PMID:29293994
- SMK1 (mitogen-activated protein kinase SMK1): conditional, classical genetics, elevated temperature (34°C), spore wall is defective; dityrosine, a component of the outermost layer of the mature spore wall, is PMID:9135146; null, classical genetics, cells initiate sporulation and complete MI and MII, but fail to assemble spore walls; some spore wal PMID:7958885; null, classical genetics, aberrant outer spore wall layer, with incomplete chitosan and dityrosine deposition PMID:16116083
- SPO71 (Spo71p): null, classical genetics, mutant cells synthesize but mislocalize the first three spore wall layers and fail to synthesize the PMID:22611022; null, classical genetics, 72% of prospores still open to ascal cytoplasm, versus 0% for wild-type PMID:24036347
- SPO73 (Spo73p): null, classical genetics, defect in construction of spore wall layers; beta-glucan and chitosan layers are absent, spore wall  PMID:15590821
- SPO75 (Spo75p): null, classical genetics, heterogenous defect in construction of the spore wall layers; spore wall glucosamine level is severe PMID:15590821
- SPO77 (Spo77p): null, classical genetics, defect in construction of the outer spore wall layers; beta-glucan and chitosan layers are strongly  PMID:15590821
- SPT14 (phosphatidylinositol N-acetylglucosaminyltransferase SPT14): conditional, classical genetics, permissive temperature (25°C), dityrosine, a naturally fluorescing molecule that cross-links peptide chains in the outermost layer  PMID:8910381
- SSP2 (Ssp2p): null, classical genetics, defect in construction of the spore wall layers after synthesis of the beta-glucan layer; chitosan l PMID:15590821
- SWM1 (Swm1p): null, classical genetics, heterogeneous, amorphous spore wall fails to mature; no distinction between the inner and outer laye PMID:10022899
- VPS13 (membrane morphogenesis protein VPS13): null, classical genetics, 94% of prospores still open to ascal cytoplasm, versus 0% for wild-type PMID:24036347
- YVH1 (tyrosine protein phosphatase YVH1): null, classical genetics, spore maturation defect, assayed by reduced dityrosine fluorescence PMID:10464190
